Gene set: MP_ABNORMAL_VERTEBRAL_EPIPHYSEAL_PLATE_MORPHOLOGY
Species: Mus musculus
Database: MSigDB 2026.2.Mm, Mammalian Phenotype Ontology
Description: any structural anomaly of the lateral cartilaginous centers of ossification; may be found on the lateral, upper, and/or lower surfaces of the vertebrae at different times during development
Exact source: MP:0006394

Members (9):
Thra, Nppc, Vangl2, Lasp1, Aktip, Npr3, Sfrp2, Acp5, Fgfr3
